Organism: Mus musculus
Source: Gene Ontology annotations
Aspect: biological process
Evidence codes: IBA biological aspect of ancestor; IDA direct assay; IEA electronic annotation; IGI genetic interaction; IMP mutant phenotype; ISO sequence orthology

Genes annotated directly (11):
- Adam22 (a disintegrin and metallopeptidase domain 22): acts upstream of or within, IGI with Lgi4 (occurs in enteric nervous system) PMID:21068328
- Cdk6 (cyclin dependent kinase 6): involved in, IEA; ISO
- Gcm1 (glial cells missing homolog 1): involved in, IBA
- Gcm2 (glial cells missing homolog 2): involved in, IBA
- Lgi4 (leucine-rich repeat LGI family, member 4): acts upstream of or within, IGI with Adam22 (occurs in enteric nervous system) PMID:21068328; IMP (occurs in dorsal root ganglion) PMID:21068328; IMP (occurs in sympathetic ganglion) PMID:21068328; IMP (occurs in enteric nervous system) PMID:21068328; 1 more
- Mettl14 (methyltransferase 14, N6-adenosine-methyltransferase subunit): involved in, IMP PMID:28965759
- Mettl3 (methyltransferase 3, N6-adenosine-methyltransferase complex catalytic subunit): involved in, IMP PMID:28965759
- Mfsd8 (major facilitator superfamily domain containing 8): acts upstream of or within, IMP PMID:27654426
- Ndufs2 (NADH:ubiquinone oxidoreductase core subunit S2): involved in, IMP PMID:31297047
- Nfix (nuclear factor I/X): involved in, IDA PMID:23042739; IMP PMID:23042739; IMP PMID:25331604
- Pmp22 (peripheral myelin protein 22): acts upstream of or within, IMP PMID:14627652

Further genes annotated to more specific terms (285):
Cdk5, Plpp3, Stat3, Dag1, Vcan, Tlr4, Reln, Apcdd1, Exoc4, Hes1, S100b, Vtn, Mboat7, Fpr2, Metrn, Kcnj10, Bmerb1, Slc8a3, Tspan2, Ppp3r1, Eif2b2, Ccdc39, Ckap5, Sox10, Shank3,
Otx2, Tenm4, Nrros, Sh3tc2, B4galt6, Erbb3, Ptprz1, Dusp10, Pick1, Lamb2, Akt2, Ptprb, Lrp8, Cdk5r2, Fgf10, Nkx6-1, Nab1, Cntf, Cdh2, Nr3c1, Tppp, Mmp14, B4galt5, Gba1, Pfkfb3,
Tspo, Emx1, Myd88, Ntrk3, Tnfrsf1a, Olig2, Nkx6-2, Grk2, Vps54, Dab2ip, Nfe2l1, P2ry1, Adgrg6, Itgb4, Adat2, Ror1, Enpp1, Rhoa, Id4, 9630013A20Rik, Hexb, Prickle1, Agt, Cx3cl1, Pax6,
Myrf, Cntn1, Scrib, Smo, Vps13a, Qki, Notch1, Mag, Nfib, Cnp, Lpar1, Il34, Prx, Nfia, Pax2, Adat3, Sox8, Eif2b3, Csf1r, Sun1, Eif2b4, App, Csk, Pou3f2, Pou3f1,
Eomes, Dicer1, Epm2a, Arsg, Ager, S100a8, Eef2, Tlr2, Id2, Pdgfb, Mdk, Bnip3, Smarca4, Cspg4, Cntnap2, Plp1, Large1, Fpr3, Nab2, Gm5849, Psen1, Abcc1, Wasf3, Adora2a, Gpr17,
Abca2, Nrg1, Dab1, Tgfb2, Med12, Lrp6, Shh, Cspg5, Col6a1, Lama2, Clu, Wdr47, Akt1, Col3a1, Lamc3, Arhgef7, Sox4, Gpr157, Dcx, Ano1, Il1b, Ndrg1, Ifng, Ndn, Map2k2,
Epha4, Abl2, Ilk, Ccl2, Nr2e1, Slc25a46, Ttc21b, Syne2, Ccdc85c, Grb2, Sox6, Sox5, Trem2, Areg, Ndp, Pafah1b1, Srgap2, Kras, Olig1, Bok, Nf2, Dmd, Arhgef10, Erbb2, Drd1,
Fgfr3, Dner, Disc1, Ntf3, Plec, Grn, Fgf2, Pi4ka, Sox11, Ror2, Crb1, Nsun5, Fn1, P2ry12, Mmp24, Gpm6b, Lamb1, Cadm4, Eif2b5, Zeb2, Klf15, Tcf7l2, Nkx2-1, Ctnnb1, Egr2,
Gli3, Ntrk2, Dll1, Pals1, Csf1, Raf1, Neurod4, Vim, C1qa, Hes5, Actr3, Nkx2-2, Ifngr1, Pten, Ercc2, Ccl3, Map2k1, Sun2, Mapk3, Abl1, Phgdh, Eif2b1, Trpc4, Socs7, Sox9,
Ncstn, Myoc, Tgfb1, Foxg1, C5ar1, Fkrp, Lif, Hdac11, Zmiz1, Ptpn11, Afdn, Il33, Ncmap, Adgrg1, Mapk1, Zfp488, Fgf5, Eed, Ulk4, Tuba1a, Naglu, Lepr, Egfr, Lef1, Pard3,
Phox2b, Cdk5r1, Cntnap1, Sos1, Cntn2, Penk, Matn2, Dtx1, Sox13, S100a9, Ascl1, Gstp1, Prcd, Cul4b, Gfap, Igf1, Rtn4, Sirt2, Itgam, Lrp1, Tal1, Suz12, Hras, Fa2h, Cdkn2c,
Gap43, Mios, Mxra8, Nf1, Ski, Nlgn3, Sod1, Gpc1, Cd9, Ptprj

GO term: gliogenesis
The process that results in the generation of glial cells. This includes the production of glial progenitors and their differentiation into mature glia.
Identifier: GO:0042063
Synonyms: glial cell generation
Parent terms: is a neurogenesis
Child terms with annotated genes: glial cell migration (53); glial cell differentiation (237); glial cell proliferation (24); glial cell growth (1); oligodendrocyte progenitor proliferation (2)
